Organism: Homo sapiens
Source: Alliance of Genome Resources disease annotations
Evidence codes: IAGP association of genotype and phenotype; IEA electronic annotation

Associated genes (1):
- FREM2 (FRAS1 related extracellular matrix 2): implicated via orthology, IEA based on Frem2 (Mmu) | implicated, IAGP

Disease: isolated cryptophthalmia
A cryptophthalmia characterized by absence of the eyelids with skin covering the eye and often an underlying malformed eye.
Identifier: DOID:0111717
Synonyms: CRYPTOP; Cryptophthalmos with Microphthalmia and Peters Anomaly; isolated unilateral or bilateral cryptophthalmos; simple ankyloblepharon
Parent terms: is a cryptophthalmia
